response to muscle activity
Bos taurus, Gene Ontology annotations

Any process that results in a change in state or activity of a cell or an organism (in terms of movement, secretion, enzyme production, gene expression, etc.) as a result of a muscle activity stimulus.

Identifier: GO:0014850
Parent terms: is a response to activity
Child terms with annotated genes: response to muscle activity involved in regulation of muscle adaptation (1)
Aspect: biological process
Evidence codes: IBA biological aspect of ancestor; IEA electronic annotation; ISS sequence or structural similarity

Genes annotated directly (3):
- CAPN3 (calpain 3): involved in, ISS
- PERM1 (PPARGC1 and ESRR induced regulator, muscle 1): involved in, ISS; IBA
- PPARGC1A (PPARG coactivator 1 alpha): involved in, ISS

Genes annotated directly: involved in, IEA (4):
A0AAA9SF07, FN1, ITGA5, RYR2

Further genes annotated to more specific terms (1):
- MYOG (myogenin)
